Organism: Mus musculus
Source: miEAA, miRWalk GO mature

microRNAs (66):
- mmu-let-7b-5p
- mmu-miR-106b-5p
- mmu-mir-10a
- mmu-miR-10a-5p
- mmu-miR-10b-5p
- mmu-miR-122-5p
- mmu-miR-124-3p
- mmu-miR-126a-3p
- mmu-miR-126a-5p
- mmu-mir-132
- mmu-miR-132-3p
- mmu-miR-133a-3p
- mmu-miR-135a-5p
- mmu-miR-136-5p
- mmu-mir-137
- mmu-miR-137-3p
- mmu-miR-140-5p
- mmu-miR-145a-5p
- mmu-miR-153-3p
- mmu-miR-15a-5p
- mmu-miR-17-5p
- mmu-miR-181a-5p
- mmu-miR-18a-5p
- mmu-miR-190a-5p
- mmu-miR-199a-3p
- mmu-miR-1a-3p
- mmu-miR-200a-3p
- mmu-miR-200b-3p
- mmu-miR-203-3p
- mmu-miR-204-5p
- mmu-miR-205-5p
- mmu-miR-206-3p
- mmu-miR-20a-5p
- mmu-miR-211-5p
- mmu-miR-212-3p
- mmu-miR-217-5p
- mmu-miR-218-5p
- mmu-miR-23a-3p
- mmu-miR-23b-3p
- mmu-miR-24-3p
- mmu-miR-26a-5p
- mmu-miR-27a-3p
- mmu-miR-27b-3p
- mmu-miR-2861
- mmu-miR-297a-5p
- mmu-miR-298-5p
- mmu-miR-29a-3p
- mmu-miR-29b-3p
- mmu-miR-301b-3p
- mmu-miR-30c-5p
- mmu-miR-30e-5p
- mmu-miR-320-3p
- mmu-miR-324-3p
- mmu-miR-338-3p
- mmu-miR-340-5p
- mmu-miR-34b-5p
- mmu-miR-34c-5p
- mmu-miR-362-5p
- mmu-miR-363-3p
- mmu-miR-425-5p
- mmu-miR-455-3p
- mmu-miR-503-5p
- mmu-miR-541-5p
- mmu-miR-7b-5p
- mmu-miR-9-5p
- mmu-miR-92a-3p

microRNA set: GO0001501 skeletal system development
